# 1-phosphatidylinositol-4,5-bisphosphate 3-kinase activity

Organism: Sus scrofa
Source: Gene Ontology annotations
Aspect: molecular function
Evidence codes: IBA biological aspect of ancestor; IEA electronic annotation; ISS sequence or structural similarity

Catalysis of the reaction: a 1-phosphatidyl-1D-myo-inositol 4,5-bisphosphate + ATP = a 1-phosphatidyl-1D-myo-inositol 3,4,5-trisphosphate + ADP + H+.

Genes annotated directly (1):
- PIK3CG (phosphatidylinositol-4,5-bisphosphate 3-kinase catalytic subunit gamma): enables, IEA; IBA; ISS

Genes annotated directly: enables, IEA (4):
- PIK3C2A (phosphatidylinositol-4-phosphate 3-kinase catalytic subunit type 2 alpha)
- PIK3CA (phosphatidylinositol-4,5-bisphosphate 3-kinase catalytic subunit alpha)
- PIK3CB (phosphatidylinositol-4,5-bisphosphate 3-kinase catalytic subunit beta)
- PIK3CD (phosphatidylinositol-4,5-bisphosphate 3-kinase catalytic subunit delta)

Identifier: GO:0046934
Synonyms: phosphatidylinositol-4,5-bisphosphate 3-kinase activity
Parent terms: is a phosphatidylinositol kinase activity
